Organism: Homo sapiens
Source: Rat Genome Database disease ontology annotations
Evidence codes: EXP inferred from experiment; IAGP association of genotype and phenotype

Genes annotated directly (1):
- RAX (retina and anterior neural fold homeobox): EXP from CTD; IAGP from ClinVar; IAGP from OMIM; 3 more

Disease: syndromic microphthalmia 16
An isolated microphthalmia that is characterized by bilateral severe microphthalmia or anophthalmia with variable presence of midline defects, including cleft lip and palate, absence of frontal and/or sphenoidal sinuses, and absent pituitary gland and that has material basis in compound heterozygous mutation in the RAX gene on chromosome 18q21.
Identifier: DOID:0060842
Synonyms: isolated microphthalmia 3; MCOP3; RAX-related condition
Parent terms: is a autosomal recessive disease; is a syndromic microphthalmia; is a isolated microphthalmia
